# abnormal skeletal muscle fiber type ratio

Organism: Mus musculus
Source: Mouse Genome Informatics, Mammalian Phenotype annotations of single-gene genotypes

deviation from the standard ratios of fiber types in a given skeletal muscle compared to control samples

Genes whose perturbation gives this phenotype (42):
- Vgll2 (vestigial like family member 2): Vgll2<tm1Tm>/Vgll2<tm1Tm> PMID:28769032
- Fkrp (fukutin related protein): Fkrp<tm1.1Pg>/Fkrp<tm1.1Pg> PMID:26574668
- Hspg2 (perlecan (heparan sulfate proteoglycan 2)): Hspg2<tm1.1Soni>/Hspg2<tm1.1Soni> PMID:18647752
- Slc2a4 (solute carrier family 2 (facilitated glucose transporter), member 4): Slc2a4<tm1Mch>/Slc2a4<tm1Mch> PMID:11788366
- Neb (nebulin): Neb<m1Anu>/Neb<m2Anu> PMID:32066503
- Tnnt1 (troponin T1, skeletal, slow): Tnnt1<tm1Jin>/Tnnt1<tm1Jin> PMID:24445317; Tnnt1<tm1.2Jin>/Tnnt1<tm1.2Jin> PMID:24445317
- Myh4 (myosin, heavy polypeptide 4, skeletal muscle): Myh4<tm1Lnwd>/Myh4<tm1Lnwd> PMID:11171584
- Gas7 (growth arrest specific 7): Gas7<tm1Slch>/Gas7<tm1Slch> PMID:22662195
- Foxj3 (forkhead box J3): Foxj3<Gt(XL913)Byg>/Foxj3<Gt(XL913)Byg> PMID:19914232
- Wfikkn1 (WAP, FS, Ig, KU, and NTR-containing protein 1): Wfikkn1<tm1.1Sjl>/Wfikkn1<tm1.1Sjl> PMID:24019467
- Smtnl1 (smoothelin-like 1): Smtnl1<tm1Tajh>/Smtnl1<tm1Tajh> PMID:18310078
- Dmd (dystrophin, muscular dystrophy): Dmd<em1Wehi>/Y PMID:38602028
- Als2 (alsin Rho guanine nucleotide exchange factor): Als2<tm1Jei>/Als2<tm1Jei> PMID:16321985
- Stub1 (STIP1 homology and U-Box containing protein 1): Stub1<tm1Cpat>/Stub1<tm1Cpat> PMID:28593200
- Wfikkn2 (WAP, follistatin/kazal, immunoglobulin, kunitz and netrin domain containing 2): Wfikkn2<tm1.1Sjl>/Wfikkn2<tm1.1Sjl> PMID:24019467
- Hba-a1 (hemoglobin alpha, adult chain 1): Hba-a1<tm1Shs>/Hba-a1<+> PMID:12458204
- Bcl2 (B cell leukemia/lymphoma 2): Bcl2<tm1Sjk>/Bcl2<tm1Sjk> PMID:11146504
- Col13a1 (collagen, type XIII, alpha 1): Col13a1<tm3.1Pih>/Col13a1<tm3.1Pih> PMID:28369367
- Ppp3cb (protein phosphatase 3, catalytic subunit, beta isoform): Ppp3cb<tm1Jmk>/Ppp3cb<tm1Jmk> PMID:12773574
- Myoz2 (myozenin 2): Myoz2<tm1Eno>/Myoz2<tm1Eno> PMID:15543153
- Synm (synemin, intermediate filament protein): Synm<tm1.1Ics>/Synm<tm1.1Ics> PMID:25179606
- Mb (myoglobin): Mb<tm1Wlm>/Mb<tm1Wlm> PMID:11600411
- Apobec2 (apolipoprotein B mRNA editing enzyme, catalytic polypeptide 2): Apobec2<tm1Msn>/Apobec2<tm1Msn> PMID:20022958
- Zfp106 (zinc finger protein 106): Zfp106<tm1a(KOMP)Wtsi>/Zfp106<tm1a(KOMP)Wtsi> PMID:26604141
- Lep (leptin): Lep<ob>/Lep<ob> PMID:19528970
- Selenon (selenoprotein N): Selenon<tm1.2Mred>/Selenon<tm1.2Mred> PMID:21858002
- Ostn (osteocrin): Ostn<tm1.1Geno>/Ostn<tm1.1Geno> PMID:26668395
- Sspn (sarcospan): Sspn<tm1Kcam>/Sspn<tm1Kcam> PMID:22798625
- Agrn (agrin): Agrn<nmf380>/Agrn<nmf380> PMID:21890498
- Ppp3ca (protein phosphatase 3, catalytic subunit, alpha isoform): Ppp3ca<tm1Jse>/Ppp3ca<tm1Jse> PMID:12773574
- Trim32 (tripartite motif-containing 32): Trim32<Gt(BGA355)Byg>/Trim32<Gt(BGA355)Byg> PMID:19155210
- Cfl2 (cofilin 2, muscle): Cfl2<tm1.1Itl>/Cfl2<tm1.1Itl> PMID:22343409
- Nr1d1 (nuclear receptor subfamily 1, group D, member 1): Nr1d1<tm1Ven>/Nr1d1<tm1Ven> PMID:15374821
- Cacna1s (calcium channel, voltage-dependent, L type, alpha 1S subunit): Cacna1s<tm1.1Arte>/Cacna1s<tm1.1Arte> PMID:26965373
- Myoz1 (myozenin 1): Myoz1<tm1Eno>/Myoz1<tm1Eno> PMID:18846255
- Scyl1 (SCY1-like 1 (S. cerevisiae)): Scyl1<tm1.1Spel>/Scyl1<tm1.1Spel> PMID:23175812
- Cisd2 (CDGSH iron sulfur domain 2): Cisd2<Gt(XS0445)Wtsi>/Cisd2<Gt(XS0445)Wtsi> PMID:22343142
- Itga7 (integrin alpha 7): Itga7<tm1Burk>/Itga7<tm1Burk> PMID:22798625
- Myh3 (myosin, heavy polypeptide 3, skeletal muscle, embryonic): Myh3<tm1.2Sajm>/Myh3<tm1.2Sajm> PMID:32094117
- Dnm2 (dynamin 2): Dnm2<tm2.1Ics>/Dnm2<+> PMID:32129442
- Myh1 (myosin, heavy polypeptide 1, skeletal muscle, adult): Myh1<tm1Lnwd>/Myh1<tm1Lnwd> PMID:9585413
- Hbb-b1 (hemoglobin, beta adult major chain): Hbb-b1<tm1Shs>/Hbb-b1<+> PMID:12458204

Identifier: MP:0009409
Synonyms: abnormal skeletal muscle fiber distribution; abnormal skeletal muscle fibre distribution; abnormal skeletal muscle fibre type ratio
Parent terms: is a abnormal skeletal muscle morphology
